POU5F1 (POU class 5 homeobox 1)
Homo sapiens, ChEA3 tissue library, osteoblast

Content: genes co-expressed with the factor in samples of this tissue

Co-expressed genes (300):
ZNF652P1 CALB1 TMEM145 AP005901.1 SLC24A4 PRR30 MAB21L3 LL0XNC01-16G2.1 GABRP ADRA1A KCNJ5 COL28A1 SLC6A19 RP11-407N17.2 LILRA2 NR1H4 OR6K6 DEFB132 ASTN2 FSIP2 RP11-270M14.1 TLCD3B UMOD NEU2 CFAP54
ACBD7 AC156455.2 GOLGA6L6 KIAA1328 AC010287.1 CD22 ELOCP33 OR7G3 NANOG GSX1 KPNA5 RASSF6 TMPRSS3 PRND SV2B CYSLTR1 DPY19L2P2 KLK10 IL10 AKR1D1P1 OTOG UNC93A CRX CFAP97D1 LOXHD1
SYT5 TMEM212 RP5-1000K24.2 GYG2P1 RP11-321E2.2 NLRP12 MOBP PGA3 ZNF831 SGSM1 ZNF556 IZUMO2 SPP2 SVOP MUC6 HP AC018717.2 L2HGDH REXO1L1P AC009299.4 CD300LG IGSF9 CCDC187 KRT8P2 FAM25A
HLA-DPA2 OR52A1 RP11-274M17.1 ST13P14 YWHAQP9 AC073333.1 EPHA10 KLC3 CA5A RP5-1121H13.1 LRRK1 SLC4A5 RP11-223J15.2 TTC6 RASEF OR6B3 ZC3H12D HERC2P5 RP11-589C21.1 FCRL2 IL12RB1 CTD-2521M24.4 CTD-2557P19.4 DUX4L17 GFRA4
SPINK9 ZC3H11D GNRHR2 RP11-432M8.2 RP11-432M8.5 CFAP92 RP11-368M16.10 CT476828.21 CT476828.5 HERC2P8 ROCK1P1 MARK2P11 NOS2P1 RP11-451H23.2 RP11-331G2.6 KLHL6 RP11-586D19.1 MIPOL1 RP13-643D4.1 C4orf36 AL353898.1 FAM241A NOS1 RP11-62G11.1 HSD17B13
ADAM20P3 KRT8P19 LCE2C KRTAP12-2 MSRB1P1 OR2Z1 VPREB1 SLC25A45 PGLYRP2 CR1 CDK5P1 RP11-804M7.1 RP11-22N12.2 RESP18 RP11-536C10.3 OR10H2 PRR20A PRR20B PRR20D PRR20E SALL4P2 CRYGB RP11-688D15.2 MUC16 DDX25
MUC3A FGD2 RP11-307A17.2 DNAH2 RP11-10O17.1 CPLX2 RP11-153M7.3 CFAP74 GDA TMEM182 GH1 SEC14L6 CHRNB4 MROH7 USP17L11 CES3 PRR20C SRRM4 CLNK NOTCH4 RP1L1 FCN1 RP11-308D16.2 TAAR8 PGBP
RP11-794P6.2 RP11-809N15.3 USP17L22 AL691477.1 TBC1D8B HMGB1P8 RP11-204E4.4 PTCHD3 AC073065.3 MAP4K1 RP11-748L13.2 GOLGA6L2 USP17L27 USP17L28 USP17L29 USP17L30 AC002486.2 AKIRIN2P1 IGKV1OR22-1 IPPKP1 MAST1 SLC36A2 RP11-56P9.10 SIGLEC20P SLC37A2
AC008069.2 VAV1 AKAP8P1 MGC2752 PTK6 IQCF4P LACTBL1 ZAN MC2R CTB-88F18.2 FAM231C PRR23B MUC5B OR11H1 NIFKP8 WDPCP CDC42BPG RP11-402K9.1 PADI6 PRSS40A KIF1C RP11-347H15.1 FUT6 GPR142 CUX2
LRRTM4 IGHV3OR16-13 IGHE HMCN2 RP3-359N14.1 PCSK5 SULT1B1 UBQLN3 YWHAQP5 MTND4P8 SMIM31 PDE1B RP4-809F18.1 CST9L RP11-69A21.2 AC079753.4 ANP32CP FFAR3 INGX RP11-153I24.5 MACC1 MYH6 OR56A4 TCP11X2 ASGR2
NDP AC073143.1 AC093698.4 AC105443.2 AC113618.2 AC130464.1 AC134915.1 AF238378.7 AGGF1P7 AL133247.3 ARL2BPP7 BIRC8 BMI1P1 CABP2 CARTPT CCT4P1 CH17-118O6.4 CH17-223I5.1 CLEC6A CLRN2 CT45A2 CT45A8 CTB-23I7.2 CTD-2343P13.1 CYP2AC1P
CYP4F10P ELL2P2 EXOGP1 FGF3 GHC-1077H7.2 GU182343.1 IGKV2-18 IGKV2D-29 IGKV3D-11 IGKV3OR2-5 IGLJ5 IGLV3-24 JKAMPP1 KB-1247B1.1 KRT8P30 KRTAP21-3 KRTAP9-2 LARP7P4 LCE1A LL0XNC01-177E8.2 LL22NC03-23C6.15 LSM6P2 LYPLA1P1 MAGEB5 MAS1L
